Organism: Homo sapiens
Source: DisGeNET, all sources
Class: Disease or Syndrome

Score 0.1 to 0.3 (5):
LY6E ATXN3 PDYN ATXN1 ATXN2

Score below 0.1, mostly text-mined (26):
ATXN7, PLEKHG4, PPP2R2B, CACNA1A, PRKCG, TBP, DNMT1, FXN, ATXN8OS, TSHZ1, TWNK, ATOX1, CACNA1C, ATN1, FGF14, ITPR1, KCND3, PRPH, RHO, SPTBN2, CACNA1G, AFG3L2, PMPCA, ARHGEF28, PNPT1,
SCA30

Disease: Autosomal dominant cerebellar ataxia
UMLS: C4087347
